# COLO678 LARGE INTESTINE TenPx13

Organism: Homo sapiens
Source: Enrichr library CCLE Proteomics 2020
Set type: proteins with high abundance in a cell line or tissue by mass spectrometry
Resource: https://portals.broadinstitute.org/ccle

Genes (653):
AAMP, AAR2, ABO, ABTB3, ACADL, ACBD6, ACBD7, ACSS1, ACTL8, ADAM10, ADAM19, ADAMTS3, ADCK2, ADCY6, ADPRH, AEBP2, AFMID, AGGF1, AGO1, AKTIP, ALDH1A3, ALDH1L1, ALDH3A1, ALKBH6, ALKBH8,
ALPG, ALPP, AMPD1, AMZ2, ANKMY2, ANKRD36, ANKRD52, ANO9, AP3S2, APEX2, APOBEC3G, APPBP2, ARAP2, ARCN1, ARHGAP12, ARHGAP23, ARHGAP29, ARHGAP31, ARHGAP32, ARHGEF11, ARHGEF12, ARHGEF38, ARHGEF39, ARHGEF40, ARID3A,
ARL6IP4, ARPC5, ARRB1, ASAP2, ASB3, ATP8A1, ATXN7L3, AXIN2, AZI2, B3GALT5, B3GNT2, BAG1, BBS1, BCAS1, BIRC2, BLMH, BMPR1A, BMPR2, BPIFB1, BRIP1, BSCL2, BSN, BTBD10, C2CD2L, CACUL1,
CAPN6, CASKIN2, CASP2, CASP3, CASTOR2, CCDC144A, CCDC149, CCDC186, CCDC69, CCND1, CCRL2, CCSER1, CD177, CD9, CDC26, CDC42BPA, CDK1, CDK2, CDK3, CDKN1A, CDKN3, CDX2, CENPW, CEP104, CEP135,
CEP164, CEP76, CETN2, CFAP58, CFTR, CHEK1, CHIC2, CHMP4B, CHST7, CNOT7, CNOT9, COASY, COL21A1, COPB1, COPE, COPG1, COPZ1, CPAP, CPNE1, CRIM1, CST4, CST5, CST6, CST7, CUL5,
CWC25, CWF19L1, CWF19L2, CYP2J2, CYP3A4, CYTIP, D2HGDH, DAB1, DACH1, DAGLA, DBNDD1, DCAF15, DCAF7, DCLRE1B, DCPS, DCUN1D3, DDX12P, DEDD, DENND1B, DENND2D, DEPDC7, DET1, DGKQ, DHFR2, DHRS11,
DHX58, DIP2C, DIS3L2, DLG1, DMTF1, DNAH12, DNAJC14, DNMBP, DOT1L, DPP3, DPP8, DTD2, DTWD1, DTWD2, DUS1L, DUSP16, DUSP19, DUSP9, ECD, EDC3, EED, EFR3B, EHD1, EHD3, EHF,
EI24, EIF1AD, EIF2AK1, EIF4EBP2, ELK4, EML3, ENC1, ENGASE, ENPP3, EPB41L4A, EPHA10, EPHA2, EPHX4, EPOP, ERBIN, ESAM, ETV3, EVI5, EXOC6, FAM110C, FAM169A, FAM174B, FAM219B, FANCF, FANCI,
FAS, FAT1, FBLN7, FBXL15, FBXL17, FBXO10, FBXO21, FBXW4, FDXR, FERRY3, FGD1, FGD3, FHIP2B, FIGNL1, FIRRM, FOXJ2, FOXM1, FRMD4B, FRY, FUT1, FUT4, G6PC3, GALM, GAPDH, GATA2,
GATD1, GDPD3, GIMAP1, GIT1, GLB1L2, GLB1L3, GLCCI1, GLCE, GLTP, GOLGA7B, GPATCH3, GPN1, GPSM2, GSS, GSTM3, GTF3A, HADH, HELLS, HENMT1, HIF1AN, HIKESHI, HIPK3, HLA-DOA, HLA-DOB, HOMER1,
HOOK2, HOOK3, HOXA13, HOXB13, HOXB6, HOXB8, HOXB9, HPGD, HSD17B1, HSD17B2, IER5, IFFO1, IFI44L, IFT22, IFT46, IFT52, IFT56, IFT70A, IFT74, IFT81, IFT88, IL10RB, INPP4B, INPP5D, INPP5E,
IQGAP2, IRAK4, ITFG2, IVNS1ABP, JMJD4, JPH3, KAT5, KCTD2, KIF27, KIF3B, KLHDC7A, KLHL15, KLHL42, KMT5A, L1CAM, LAMP1, LASP1, LCOR, LDAF1, LEF1, LGALS8, LIG3, LOXL4, LPCAT3, LRMDA,
LRP5, LRRC45, LRRC53, LRRC75A, LRRCC1, LTO1, LY6D, LYSMD2, M6PR, MAB21L4, MAP3K1, MAPKAPK5, MARK2, MAST3, MB21D2, MCF2L, MCOLN3, MDM2, METTL13, METTL4, MICAL2, MIEN1, MLLT6, MOB1B, MOB3C,
MORC4, MRFAP1, MRM1, MSANTD2, MSH3, MT-ATP6, MUC20, MUC21, MYCL, MYH7, MYO1D, N4BP2L2, NAA11, NAA16, NAA40, NADSYN1, NAP1L5, NCOA6, NDFIP2, NECTIN1, NEDD9, NEIL2, NEK4, NEK8, NET1,
NF1, NICOL1, NME7, NOL4, NR1D1, NR1H2, NRIP1, NRK, NSUN6, NT5C2, NUDT14, NYNRIN, OLFM4, OLR1, OSBPL2, OTOA, OTUB1, OXR1, P2RY2, PADI1, PAIP2, PAN3, PAOX, PARD3B, PARP16,
PCIF1, PCLAF, PCLO, PCP4, PDCD10, PDE3B, PDE4A, PDS5B, PELI1, PENK, PEX12, PGAP1, PGS1, PHF6, PHF8, PHLDA3, PHLPP1, PHOX2B, PIBF1, PIK3C2B, PITX2, PKHD1L1, PLAAT3, PLCB1, PLEKHA2,
PLEKHS1, PLXDC2, POC1A, POC5, POGK, POLK, POMP, PPARG, PPFIBP1, PPM1H, PPME1, PPP1R1B, PPP1R2, PPP1R3D, PPP2R1B, PPP6R3, PRDX6, PRKAA2, PRKAG2, PRKCD, PRKCQ, PROSER2, PRRG1, PRSS12, PRSS23,
PRUNE1, PTK2B, PTK6, PTPN9, PTPRU, PUS7L, PYCARD, RAB11A, RAB11FIP4, RAB1B, RAB20, RAB5B, RAB5C, RAB7B, RAD51AP1, RAD51C, RAD52, RAD54L2, RAD9A, RAPGEF3, RAPH1, RARA, RARG, RB1, RBM38,
RC3H1, RFFL, RFX7, RGL3, RGP1, RHEB, RHOU, RHPN1, RILPL2, RIPK3, RMI1, RNF111, RNF128, RNF135, RNF214, RNF26, RNF4, RNF7, ROCK2, ROR1, RPA3, RPAP1, RPRD1B, RRM2B, RSRC2,
RTF1, RUNDC1, RXRA, RXRG, S100A5, SAC3D1, SACK1D, SACS, SAMTOR, SART3, SAXO6, SBNO1, SCYL3, SEMA3B, SEMA3F, SEMA4D, SEMA5A, SEPTIN8, SEPTIN9, SETD1B, SETD6, SFSWAP, SFTPD, SFXN2, SGPL1,
SGPP2, SH3BP2, SH3GLB2, SH3YL1, SHANK1, SHC4, SHMT1, SHROOM1, SIGLEC10, SIGLEC6, SIRAL2, SKP2, SLC12A8, SLC15A2, SLC25A42, SLC2A1, SLC2A3, SLC2A8, SLC44A1, SLC52A3, SLC67A2, SMAD1, SMG5, SMG9, SNCB,
SNCG, SOCS6, SORCS1, SORL1, SOWAHB, SOX4, SP6, SPAG9, SPATA2, SPINDOC, SPRTN, SPTBN2, SPX, SRCIN1, SRF, SSH3, ST3GAL4, STAP2, STK24, STRA6, STRADA, STXBP6, SUCO, SULF2, SULT2B1,
TAB3, TAGLN, TBC1D7, TBK1, TBX3, TCP11L1, TCP11L2, TDRD1, TENM3, TENT2, TESK2, TFDP1, TGFBR3, TGM2, TGM5, THSD1, TIMELESS, TIPIN, TLE2, TLK1, TLNRD1, TMC6, TMCO4, TMEM132B, TMEM179B,
TMEM184A, TMEM40, TMEM97, TMTC4, TNFRSF10C, TNFRSF19, TNKS, TNNI3K, TNPO2, TNS4, TOB1, TOMM34, TOP1MT, TRAPPC1, TRAPPC4, TRAPPC6A, TRIB1, TRIM62, TRIM68, TRMT11, TRPC6, TRPM6, TRPM7, TSPAN14, TSR2,
TSR3, TTPAL, TUBGCP3, UBE2E1, UBE3B, UGT2B11, UHRF1, UPK2, USH2A, USP12, USP30, USP37, USP6NL, USP8, VAMP4, VCF1, VCY, VDR, VGLL1, VPS13C, VPS26B, WAPL, WDR35, WDR41, WDR73,
WEE1, WHAMM, WHR1, WIPF2, WRAP73, WWP1, XK, XPC, XPO7, XRCC3, XYLT1, YY1AP1, ZFPM2, ZFX, ZNF189, ZNF251, ZNF268, ZNF273, ZNF418, ZNF503, ZNF544, ZNF564, ZNF652, ZNF7, ZNF703,
ZNF812P, ZWILCH, ZZEF1
